# establishment of protein localization to juxtaparanode region of axon (GO:0071206)

Organism: Mus musculus
Source: miEAA, GO Annotations indirect mature

microRNAs (21):
mmu-let-7b-5p, mmu-miR-105, mmu-miR-124-3p, mmu-miR-129-1-3p, mmu-miR-129-2-3p, mmu-miR-136-5p, mmu-miR-150-5p, mmu-miR-1896, mmu-miR-291a-3p, mmu-miR-294-3p, mmu-miR-295-3p, mmu-miR-302a-3p, mmu-miR-302b-3p, mmu-miR-302d-3p, mmu-miR-3064-5p, mmu-miR-3085-3p, mmu-miR-34b-5p, mmu-miR-5127, mmu-miR-532-3p, mmu-miR-743a-3p, mmu-miR-743b-3p
